Phenotype: Writer's cramp
Organism: Homo sapiens
Source: Human Phenotype Ontology gene annotations
A focal dystonia of the fingers, hand, and/or forearm that appears when the affected person attempts to do a task that requires fine motor movements such as writing or playing a musical instrument.
Identifier: HP:0002356
Parent terms: is a Focal dystonia

Genes with this phenotype in their diseases (24):
- TBC1D24 (TBC1 domain family member 24): Rolandic epilepsy-paroxysmal exercise-induced dystonia-writer's cramp syndrome (ORPHA:163727, frequent); Rolandic epilepsy-paroxysmal exercise-induced dystonia-writer's cramp syndrome (OMIM:608105, 3/6)
- GNA11 (G protein subunit alpha 11): Autosomal dominant hypocalcemia (ORPHA:428, very frequent)
- HINT1 (histidine triad nucleotide binding protein 1): Autosomal recessive axonal neuropathy with neuromyotonia (ORPHA:324442, occasional)
- THAP1 (THAP domain containing 1): torsion dystonia 6 (OMIM:602629)
- KCNA1 (potassium voltage-gated channel subfamily A member 1): Paroxysmal kinesigenic dyskinesia (ORPHA:98809, occasional)
- VPS16 (VPS16 core subunit of CORVET and HOPS complexes): dystonia 30 (OMIM:619291, 3/19)
- RAB3A (RAB3A, member RAS oncogene family): Spinocerebellar ataxia 52 (OMIM:621535, 1/1)
- KCNJ10 (potassium inwardly rectifying channel subfamily J member 10): Paroxysmal kinesigenic dyskinesia (ORPHA:98809, occasional)
- CHD8 (chromodomain helicase DNA binding protein 8): intellectual developmental disorder with autism and macrocephaly (OMIM:615032, 2/4)
- COL6A3 (collagen type VI alpha 3 chain): dystonia 27 (OMIM:616411, 4/5); Primary dystonia, DYT27 type (ORPHA:464440, frequent)
- PLP1 (proteolipid protein 1): Pelizaeus-Merzbacher spectrum disorder (OMIM:312080, 1/1)
- KCNN2 (potassium calcium-activated channel subfamily N member 2): myoclonic dystonia 34 (OMIM:619724, 2/5)
- TOR1A (torsin family 1 member A): Myoclonus-dystonia syndrome (ORPHA:36899, frequent); early-onset generalized limb-onset dystonia (OMIM:128100)
- DRD2 (dopamine receptor D2): Myoclonus-dystonia syndrome (ORPHA:36899, frequent)
- TBP (TATA-box binding protein): Spinocerebellar ataxia type 17 (ORPHA:98759, frequent)
- SGCE (sarcoglycan epsilon): Myoclonus-dystonia syndrome (ORPHA:36899, frequent); myoclonic dystonia 11 (OMIM:159900, 21/37)
- FTL (ferritin light chain): neuroferritinopathy (OMIM:606159); Neuroferritinopathy (ORPHA:157846, occasional)
- KCTD17 (potassium channel tetramerization domain containing 17): Myoclonus-dystonia syndrome (ORPHA:36899, frequent)
- CIZ1 (CDKN1A interacting zinc finger protein 1): Adult-onset cervical dystonia, DYT23 type (ORPHA:420492, frequent)
- ATP5F1B (ATP synthase F1 subunit beta): Dystonia 38, susceptibility to (OMIM:621502, 1/1)
- CASR (calcium sensing receptor): Autosomal dominant hypocalcemia (ORPHA:428, very frequent)
- AOPEP (aminopeptidase O (putative)): dystonia 31 (OMIM:619565, 5/5)
- PRRT2 (proline rich transmembrane protein 2): Paroxysmal kinesigenic dyskinesia (ORPHA:98809, occasional)
- GCH1 (GTP cyclohydrolase 1): dystonia 5 (OMIM:128230)
